# increased histone H3 acetylation at centromere central core during vegetative growth

Organism: Schizosaccharomyces pombe
Source: PomBase single-locus phenotype annotations

A cellular process phenotype observed in the vegetative growth phase of the life cycle in which histone H3 acetylation occurs to a greater extent than normal in the central core of the centromeric regions.

Genes whose perturbation gives this phenotype (1):
- mis16 (histone H4 chaperone, CENP-A recruiting complex CENP-A chaperone Mis16): mis16-53 (unknown, Not assayed or wild type, Chromatin immunoprecipitation experiment) PMID:15369671

Identifier: FYPO:0003745
Parent terms: is a increased histone H3 acetylation during vegetative growth
